Mxi1 (MAX interactor 1, dimerization protein) (part 3 of 4)
Mus musculus, UniBind robust binding sites

Method: ChIP-seq peaks with a well-placed motif match, within 1000 bases of a transcription start site; from most of the collection's experiments

Genes with a site, most supported first, continued:
Rnh1, Hras, Lrrc56, Rassf7, Slc25a22, Pidd1, Rplp2, Pnpla2, Tspan4, Polr2l, Chid1, Ap2a2, Tollip, Mob2, Ctsd, Mrpl23, Cd81, R74862, Kcnq1ot1, Nap1l4, Cars1, ENSMUSG00000086828, Tnfrsf22, Tnfrsf23, Mrgpre,
Ppfia1, Fadd, LTO1, Bc1, Mcoln1, Pnpla6, Stxbp2, Evi5l, Map2k7, Gm49320, Snapc2, Timm44, Shcbp1, Irs2, Rab20, ENSMUSG00000096957, Naxd, Ankrd10, Mir7238, Arhgef7, Tubgcp3, 4931415C17Rik, Cul4a, Pcid2, Slc9d1,
Dcun1d2, ENSMUSG00000107742, Tfdp1, Cdc16, Upf3a, Champ1, Coprs, Fbxo25, Erich1, ENSMUSG00000074461, Mcph1, Agpat5, Xkr5, 6820431F20Rik, Atp7b, Alg11, Nek3, Ckap2, Vps36, Slc25a15, 1810012K16Rik, Smim19, Slc20a2, Polb, Ikbkb,
Kat6a, Gins4, Golga7, Gm45412, Tacc1, Nsd3, Plpp5, Ddhd2, Gm17484, Lsm1, Bag4, Ash2l, Hgsnat, Rnf170, Hook3, Gm45692, Thap1, Gm45371, Erlin2, Plpbp, ENSMUSG00000091154, Brf2, Rab11fip1, Mak16, Ppp2cb,
Ubxn8, Gsr, Gtf2e2, ENSMUSG00000049476, Saraf, ENSMUSG00000054247, Eri1, Prag1, Tusc3, Fgf20, Micu3, Mir7666, Vps37a, Cnot7, Ufsp2, Cfap96, Lrp2bp, Ankrd37, Snx25, Gm15634, Slc25a4, Acsl1, Casp3, Primpol, Irf2,
Gm16675, Dctd, Neil3, Galnt7, Clcn3, ENSMUSG00000045746, Nek1, Sh3rf1, Cbr4, Msmo1, Klhl2, Tmem192, Gm45242, Tma16, Naf1, Ints10, Atp6v1b2, Slc18a1, Zfp930, Zfp964, Zfp869, Zfp866, Atp13a1, Gmip, Gatad2a,
Nr2c2ap, Borcs8, Rfxank, ENSMUSG00000079033, Slc25a42, Armc6, Sugp2, Homer3, Cope, Ddx49, Crtc1, Rex1bd, Kxd1, Ell, Isyna1, Gm45546, Pgpep1, Lsm4, Jund, ENSMUSG00000080058, Mpv17l2, Pik3r2, ENSMUSG00000100691, Mast3, Mir7240,
Arrdc2, Ccdc124, Map1s, Myo9b, Haus8, Use1, Nr2f6, Ankle1, Dda1, Bst2, Pgls, Unc13a, Zfp709, Rab8a, Gm16091, Fam32a, Ap1m1, Eps15l1, Gm45779, Calr3, 1700030K09Rik, Cherp, Slc35e1, ENSMUSG00000097000, Smim7,
Sin3b, Hmgxb4, Tom1, Gm45822, Hmox1, Arhgap10, ENSMUSG00000097882, Slc10a7, Rbmxl1, Lsm6, Mmaa, ENSMUSG00000097174, Anapc10, Abce1, Smarca5, Inpp4b, Noazfp, Scoc, Tecr, Pkn1, Prkaca, Samd1, Il27ra, Rfx1, C330011M18Rik,
Gm37352, D8Ertd738e, Mri1, Trmt1, Nfix, Gadd45gip1, Farsa, ENSMUSG00000003812, Rnaseh2a, Prdx2, Thsd8, Junb, Hook2, Fbxw9, A230103J11Rik, Dhps, Man2b1, 4921524J17Rik, 1700051O22Rik, Dnaja2, Siah1a, ENSMUSG00000074178, N4bp1, ENSMUSG00000098434, Heatr3,
ENSMUSG00000055968, Mir7071, Tent4b, Snx20, Nod2, Gm6658, Gm22428, Rpgrip1l, Fto, Nudt21, Ogfod1, Mt2, Gm45774, Mt1, ENSMUSG00000110524, Nup93, Gm15890, Psme3ip1, Rspry1, Ciapin1, Coq9, Dok4, Cfap20, Csnk2a2, Setd6,
Slc38a7, Got2, Cklf, Dync1li2, ENSMUSG00000110630, Nae1, Ca7, Pdp2, Gm33023, Ciao2b, Cbfb, Phaf1, B3gnt9, Matcap1, ENSMUSG00000110611, E2f4, Fhod1, Zdhhc1, Atp6v0d1, ENSMUSG00000104168, Ctcf, Pard6a, Acd, Gfod2, Cenpt,
Thap11, ENSMUSG00000110586, Pskh1, Dus2, Ddx28, Nfatc3, Pla2g15, Slc7a6, Slc7a6os, Prmt7, Smpd3, Utp4, Chtf8, Derpc, Sntb2, Vps4a, Gm16208, Pdf, Cog8, Nip7, Cyb5b, Nfat5, Nob1, Wwp2, Psmd7,
Txnl4b, Dhx38, Pkd1l3, Ist1, Ap1g1, Phlpp2, Gm17344, Cmtr2, Vac14, St3gal2, Ddx19a, Ddx19b, Aars1, Pdpr, ENSMUSG00000084808, Glg1, Rfwd3, Mlkl, Wdr59, Zfp1, Bcar1, Cfdp1, Tmem231, Adat1, Atmin,
1700030J22Rik, Gcsh, Gan, Plcg2, Hsbp1, Mbtps1, Dnaaf1, Hsdl1, Taf1c, Cotl1, Usp10, ENSMUSG00000092329, 6430548M08Rik, Gins2, ENSMUSG00000097773, Clmb, Mthfsd, Map1lc3b, Klhdc4, ENSMUSG00000077421, Slc7a5, Zc3h18, Snai3, Rnf166, Ctu2,
Cdt1, Aprt, Gm45894, Ankrd11, Spg7, Chmp1a, Spata33, Vps9d1, Zfp276, Fanca, Spire2, Tcf25, Afg3l1, Drc4, Ccsap, Nup133, Gm45890, Taf5l, Galnt2, Cog2, 2310022B05Rik, Arv1, Ttc13, Fam89a, Fsaf1,
Gnpat, Sprtn, Exoc8, Tsnax, Ntpcr, Tomm20, Rbm34, Itgb1, Gm32856, Kbtbd3, Aasdhppt, Dcun1d5, Dync2h1, Tmem123, Birc2, Panx1, Cep295, Fbxl12, Ubl5, Shfl, Icam5, Fdx2, Gm49373, Tyk2, Pde4a,
Keap1, Kri1, Ilf3, ENSMUSG00000110915, Tmed1, Smarca4, Swsap1, Zfp653, Gm16845, Gm49318, Ecsit, Zfp599, Gm39307, Rp9, Dpy19l1, Gm47772, Herpud2, Gm29642, Eepd1, Acad8, Thyn1, Prdm10, 4930517E14Rik, Nfrkb, Dcps,
Srpra, Foxred1, Rpusd4, Sir2l1, Ddx25, Pus3, Chek1, Stt3a, Gm26787, Tmem218, Msantd2, Tbrg1, Zfp202, Hspa8, Sc5d, Tbcel, Nectin1, Usp2, Rnf26, Gm26737, Gm49380, C2cd2l, Dpagt1, Vps11, Slc37a4,
Rps25, Trappc4, Cxcr5, Arcn1, Ift46, Mpzl2, Sidt2, Sik3, Zpr1, Bud13, Rexo2, Gm5617, Rbm7, Zw10, ENSMUSG00000105991, Pts, Gm47077, Sdhd, Timm8b, Pih1d2, Nkapd1, Dlat, Fdxacb1, Cfap68, Alg9,
Fdx1, Rdx, Ddx10, Npat, Atm, Acat1, Cul5, Gm16124, Rab39a, Dmxl2, Idh3a, Dnaja4, Psma4, AY074887, Ube2q2, Fbxo22, Etfa, Scaper, Gm7435, Rcn2, Snx33, Imp3, Snupn, Ptpn9, Man2c1,
Man2c1os, Commd4, Prmt2ip, Ppcdc, Scamp5, Cox5a, Fam219b, ENSMUSG00000097445, Mpi, Scamp2, Cplx3, Edc3, Arid3b, Ubl7, Nptn, Adpgk, Arih1, Hexa, Parp6, Pkm, Tle3, ENSMUSG00000074256, Rplp1, Glce, Mir5133,
Cln6, Pias1, Map2k5, 2300009A05Rik, Gm16759, Aagab, Iqch, Smad3, Rpl4, Zwilch, Tipin, Dennd4a, Ints14, Hacd3, Dpp8, Clpx, Pdcd7, Mtfmt, Pif1, Zfp609, Trip4, Csnk1g1, Ppib, Herc1, Usp3,
Ca12, Aph1c, Gm17098, Rab8b, Rps27l, Lactb, Vps13c, Ice2, Gtf2a2, Ccnb2, Rnf111, Sltm, Adam10, Tcf12, Zfp280d, Gm27253, Mns1, Tex9, Pigb, Pigbos1, Rsl24d1, Atosa, Arpp19, Myo5a, Mapk6,
Leo1, Tmod3, Lrrc1, ENSMUSG00000099094, Gclc, Elovl5, Cilk1, Mto1, Gm17324, Slc17a5, Cox7a2, Senp6, Myo6, Irak1bp1, Phip, Ttk, Bckdhb, Gm36278, Ube3d, Dop1a, Rwdd2a, Pgm3, Cep162, Syncrip, Snhg5,
9330159M07Rik, Gm26611, Tmed3, Morf4l1, Tbc1d2b, U2surp, Gm28424, Atr, 1700065D16Rik, Tfdp2, Atp1b3, Pxylp1, Slc25a36, Nmnat3, Faim, Armc8, Stag1, Msl2, Ppp2r3a, Srprb, Cdv3, Nphp3, Gm33054, Uba5, Acad11,
Dnajc13, Gm37563, Mrpl3, Aste1, Nek11, Atp2c1, Pik3r4, Alas1, Gm33564, Poc1a, Dusp7, Acy1, Abhd14b, Abhd14a, Parp3, Rrp9, Tex264, Dcaf1, Rbm15b, Manf, ENSMUSG00000090207, Mapkapk3, Hemk1, Nprl2, Cyb561d2,
Rassf1, Tusc2, Hyal2, Gm9917, Ifrd2, Gm16343, ENSMUSG00000102324, Rbm6, Mon1a, Inka1, Ip6k1, 4930535L15Rik, Gmppb, Rnf123, Dag1, Nicn1, Usp4, Qars1, Impdh2, Wdr6, Arih2, Prkar2a, Celsr3, Slc26a6, Shisa5,
ENSMUSG00000025646, Nme6, ENSMUSG00000070282, Cdc25a, Map4, Dhx30, Smarcc1, Scap, Ptpn23, Nbeal2, Lrrfip2, Pdcd6ip, Clasp2, Fbxl2, 4930520O04Rik, Crtap, Cmtm7, Stt3b, Cmc1, Gm17399, Golga4, Oxsr1, Myd88, Xylb, Acvr2b,
Exog, Wdr48, Gm2449, Gorasp1, Ttc21a, Rpsa, Gm24044, Rpl14, Ulk4, ENSMUSG00000110863, Trak1, Ss18l2, Nktr, Snrk, Ano10, Abhd5, 1110059G10Rik, Kif15, Tmem42, Gm9856, Gm49323, Exosc7, Zdhhc3, Tmem158, Lars2,
Limd1, Lztfl1, Usp27x, Gm14379, Ccdc22, Gm36995, Syp, Gpkow, Otud5, Pim2, Slc35a2, Rbm3, Rbm3os, Tbc1d25, Ebp, Ftsj1, Xk, 1810030O07Rik, Usp9x, Kdm6a, Jade3, Ndufb11, Rbm10, Uba1, Cdk16,
Syn1, Elk1, Uxt, A230072C01Rik, Dock11, Slc25a43, Slc25a5, Steep1, Ube2a, Nkrf, Ndufa1, Rnf113a1, Zbtb33, Lamp2, Cul4b, Mcts1, C1galt1c1, Stag2, Zdhhc9, Utp14a, Bcorl1, Elf4, Aifm1, Rbmx2, Hprt1,
Pabir2, Ints6l, Mmgt1, Htatsf1, Atp11c, Eola1, Tmem185a, Mtmr1, Vma21, Cetn2, Nsdhl, Zfp275, Bcap31, Abcd1, Idh3g, Ssr4, Naa10, Irak1, Mir718, Mir5132, Flna, Emd, Atp6ap1, Fam50a, ENSMUSG00000015290,
Slc10a3, Dkc1, Gk, Pola1, Pdk3, Zfx, Eif2s3x, Klhl15, Fam90a1b, Apoo, Amer1, Las1l, Yipf6, Pja1, Igbp1, Slc7a3, Foxo4, Med12, Nono, Jpx, ENSMUSG00000099189, Rlim, Abcb7, Uprt, Pbdc1,
Atrx, Magt1, Atp7a, Pgk1, Chmp1b2, Tent5d, Gla, Hnrnph2, Tceal9, Morf4l2, BC065397, Slc25a53, Acsl4, Ammecr1, Alg13, Apex2, Tsr2, Fam120c, A230072E10Rik, Phf8, Hsd17b10, Kantr, Tspyl2, Acot9, Prdx4,
Rps6ka3, Eif1ax, Pdha1, Cdkl5, Rbbp7, Txlng, Ctps2, Zrsr2, Siah1b, Fancb, Mospd2, Ofd1, Trappc2, Msl3, Rb1cc1, ENSMUSG00000090031, ENSMUSG00000102706, Pcmtd1, Sntg1, Vcpip1, Gm39590, Slco5a1, Ncoa2, Xkr9, Rdh10,
Ube2w, Jph1, Mcm3, ENSMUSG00000093963, Kcnq5, Smap1, Sdhaf4, ENSMUSG00000102495, Prim2, 1700001G17Rik, Dst, Bend6, Amer3, ENSMUSG00000045815, Neurl3, Ankrd39, Cox5b, Mgat4a, Gm16152, ENSMUSG00000103531, Chst10, Rpl31, Tbc1d8, Il1r1, Slc67a2,
ENSMUSG00000041878, Tgfbrap1, Nck2, Uxs1, Poglut2, Bivm, Akap19, Ormdl1, Pms1, Gm28778, Sf3b1, Satb2, 1700066M21Rik, 4930558J18Rik, Maip1, Tyw5, Clk1, Ppil3, Nif3l1, Ndufb3, Hycc2, Gm20257, Als2, Gm26813, Nop58,
Bmpr2, Fam117b, Pard3b, Eef1b2, Ndufs1, ENSMUSG00000098850, Fastkd2, Mdh1b, Mettl21a, Gm28982, Fzd5, Kansl1l, Lancl1, Gm29112, Ikzf2, Rpl37a, Igfbp2, Arpc2, Gm29358, Cnot9, Usp37, Abcb6, Asic4, Stk11ip, Epha4,
Gm28386, Farsb, Wdfy1, ENSMUSG00000104497, Serpine2, Dock10, Mff, ENSMUSG00000097564, Gm47791, Sp110, Gm16094, A630001G21Rik, Gpr55, B3gnt7, Gm28626, Dis3l2, Atg16l1, Usp40, Hjurp, Drc11, 4930434B07Rik, Ackr3, Ube2f, Scly, Ilkap,
Hes6, Dusp28, Capn10, Kif1a, D2hgdh, Phlpp1, Gm20753, Kdsr, Dsel, Tfcp2l1, Epb41l5, Mgat5, Tmem163, Ccnt2, 2900009J06Rik, Rab3gap1, Ubxn4, Mcm6, Cxcr4, Pfkfb2, Gm29427, Yod1, Ctse, Nuak2, Tmcc2,
Dstyk, Ppp1r15b, Gm26616, Zbed6, Zc3h11a, Gm37368, Optc, Syt2, Arl8a, Timm17a, Ipo9, Phlda3, Tmem9, Gm37759, Inava, Camsap2, ENSMUSG00000104509, Nr5a2, Gm28556, Aspm, Glrx2, Ptgs2os2, Rnf2, 1700025G04Rik, Ncf2,
Lamc1, A830008E24Rik, Mr1, Stx6, Qsox1, Cep350, Tdrd5, ENSMUSG00000103705, Cryzl2, Sec16b, 4930523C07Rik, ENSMUSG00000104111, Mrps14, Rabgap1l, Gm37052, Gm37729, Gm22357, Gm50452, Snord80, Snord78, Gm22489, Gm23212, ENSMUSG00000105780, Klhl20, ENSMUSG00000102817,
Suco, Pigc, Gm38304, Dcaf6, Mpzl1, Rcsd1, ENSMUSG00000102363, Gm37856, Pou2f1, Gm26665, Mir6347, Nuf2, Uap1, Gm37748, Gm10522, Fcgr4, Pfdn2, Nit1, Ly9, Gm37010, Vangl2, Pea15a, Igsf8, Pigm, Slamf9,
ENSMUSG00000104351, Slamf8, Or10j3b, Fcer1a, Kmo, Sdccag8, Cep170, ENSMUSG00000103367, ENSMUSG00000103636, Lin9, Sde2, Pycr2, Ephx1, Gm5533, Srp9, Degs1, Capn2, Gm37542, Disp1, Aida, Brox, Bpnt1, Spata17, Gpatch2, Kctd3,
Gm37239, Cenpf, Vash2, Tatdn3, Nsl1, Batf3, Atf3, Ppp2r5a, Lpgat1, Nek2, Gm38037, Rcor3, Hhat, Cd46, Rmnd1, Dcph1, Esr1, Cnksr3, Lrp11, Lats1, B430219N15Rik, Fbxo30, ENSMUSG00000097007, Utrn, Stx11,
Aig1, Txlnb, Reps1, Ccdc28a, ENSMUSG00000096977, Slc35d3, Pex7, Map7, ENSMUSG00000110967, Gm5420, Tbpl1, LOC139637970, Rps12, Gm23130, Gm40614, Stx7, Enpp1, Akap7, Gm40617, Epb41l2, Arhgap18, Gm48084, Hddc2, Tspyl1, Tspyl4,
Tube1, Fam229b, Fyn, Mfsd4b3-ps, Gtf3c6, ENSMUSG00000065870, Snord3a, Amd1, Wasf1, Cdc40, Ak9, Smpd2, Ppil6, Cd164, ENSMUSG00000111131, Armc2, 1700016J18Rik, Snx3, Mtres1, Gm34481, Prdm1, Lin28b, Hace1, Cep85l, Gm47641,
Tbc1d32, Gja1, Hsf2, 4930467K11Rik, Lims1, Gm23058, Ccdc138, Septin10, Sowahc, Mcu, ENSMUSG00000071280, Anapc16, Ascc1, Chst3, Slc29a3, Gm36750, Pald1, ENSMUSG00000112710, Tysnd1, Herc4, Reep3, Ado, Zfp365, Cabcoco1, Rhobtb1,
A930033H14Rik, Cdk1, Ank3, ENSMUSG00000052426, Gnaz, Rab36, Bcr, Adora2a, Mmp11, Prmt2, Dip2a, Pcnt, Ube2g2, Lrrc3, Trpm2, Icosl, Agpat3, Gm47992, ENSMUSG00000112641, ENSMUSG00000055704, Mier2, C2cd4c, Tpgs1, Hcn2, Fstl3,
Palm, R3hdm4, Wdr18, Sbno2, Cbarp, Cirbp, Pwwp3a, Gamt, Gm15122, 2310011J03Rik, Tcf3, ENSMUSG00000089228, Atp8b3, Abhd17a, Gm29093, Plekhj1, Tmprss9, Gadd45b, Eef2, ENSMUSG00000085779, Cactin, Gipc3, Celf5, Gna11, BC025920,
Gm10778, BC024063, ENSMUSG00000112110, Zfp938, Nfyb, 1700028I16Rik, Aldh1l2, Appl2, 1500009L16Rik, Fhl4, Tmem263, Cry1, Syn3, Gm19989, Chpt1, Gas2l3, Bltp3b, Ikbip, Apaf1, Slc25a3, Cfap54, Cdk17, Lta4h, Amdhd1, Ccdc38,
Usp44, Fgd6, Vezt, Gm49628, Tmcc3, Nudt4, ENSMUSG00000112354, Btg1, Rlig1, Pawr, Gm23105, E2f7, Csrp2, Rpl6l, Osbpl8, Nap1l1, Phlda1, Gm28592, Krr1, Gm8942, Rab21, ENSMUSG00000112301, Tmem19, Thap2, Zfc3h1,
ENSMUSG00000112242, Frs2, Cpsf6, Cpm, Rap1b, Saxo6, Gns, Rassf3, D930020B18Rik, Sros1, Ppm1h, Mir8104, Marchf9, Tspan31, A730063M14Rik, Gm23664, Arhgef25, Dtx3, F420014N23Rik, Ddit3, ENSMUSG00000092384, LOC139637967, Lrp1, Gm48815, Stat6,
Zbtb39, Naca, Ptges3, Rbms2, Stat2, Myl6, Erbb3, Rps26, Ikzf4, Suox, Ormdl2, Sarnp, Eif4enif1, Drg1, Osbp2, Sf3a1, Ccdc157, Tbc1d10a, Castor1, Lif, Mtmr3, Thoc5, Rasl10a, Kremen1, Gm11966,
Gck, Nudcd3, A730071L15Rik, Zmiz2, Tns3, ENSMUSG00000073145, Fbxo48, Eldr, Spred2, Rab1a, Peli1, Vps54, Wdpcp, Mdh1, Tmem17, Commd1, Commd1b, Fam161a, ENSMUSG00000085665, Usp34, Ahsa2, 1700030C12Rik, Gm47279, Pnpt1, Ccdc88a,
Prorsd1, ENSMUSG00000085165, Rps27a, Clhc1, Gm8098, Psme4, Stc2, Mpg, Nprl3, Lcp2, Spdl1, Pttg1, C1qtnf2, Pwwp2a, ENSMUSG00000092889, Gm12160, Adam19, Timd2, Sgcd, Rack1, Gm25296, Gfpt2, Mapk9, Rnf130, Tbc1d9b,
Sqstm1, Zfp354c, Clk4, Msantd5l, Sar1b, Jade2, Ppp2ca, ENSMUSG00000093006, Tcf7, Zcchc10, Kif3a, A430108G06Rik, Slc22a5, Slc22a21, Csf2, Fnip1, Ccdc69, Gm2a, Atox1, Sap30l, 2010001A14Rik, Faxdc2, Gm12247, Cnot8, Zfp692,
Sh3bp5l, Trim11, 2310058D17Rik, Iba57, Arf1, Pld6, ENSMUSG00000085551, Rasd1, ENSMUSG00000098502, Alkbh5, Gm45605, Mapk7, Ulk2, Specc1, Hs3st3b1, Cox10, ENSMUSG00000087497, Stx8, Cfap52, Slc25a35, Rangrf, Ctc1, Aurkb, Rnf227, Cyb5d1,
Naa38, Atp1b2, Gm12309, Eif4a1, Zbtb4, Plscr3, C1qbp, Pimreg, Med31, 4930563E22Rik, Smtnl2, Spns2, Ankfy1, Ccdc92b, ENSMUSG00000093164, Pafah1b1, Srr, Smg6, Rps12-ps19, Hic1, Mir132, Mir212, Rpa1, Smyd4, Prpf8,
Slc43a2, ENSMUSG00000109715, Inpp5k, Myo1c, Ywhae, Vps53, Nxn, Abr, Nsrp1, Mir423, Coro6, Trp53i13, Sez6, Flot2, Fam222b, Traf4, Rpl23a, ENSMUSG00000065676, Rab34, Bltp2, Pigs, Wsb1, ENSMUSG00000055072, Rab11fip4os1, Mir193a,
Atad5, Psmd11, Tmem98, ENSMUSG00000081828, Slfn5, Slfn2, Slfn3, AA465934, Ap2b1, Chct1, Gm26439, Mks1, Scpep1, Coil, Trim25, Dgke, Tmem100, Spag9, B230206L02Rik, Tob1, Ankrd40, Mycbpap, Mrpl27, Eme1, Pdk2,
Itga3, Dlx4, Dlx4os, Zfp652, Zfp652os, B4galnt2, Hoxb4, Cbx1, ENSMUSG00000081249, Nfe2l1, Gm11574, Mrpl45, Arhgap23, Epop, Cisd3, Snora21, Rpl23, Fbxo47, Gm11630, Arl5c, Cacnb1, Gm11629, Med1, Ppp1r1b, Stard3,
1700003D09Rik, Ikzf3, Zpbp2, Rara, Top2a, Gm12348, Klhl10, Nt5c3b, Cnp, Stat5b, Naglu, Retreg3, Tubg1, Tubg2, Cntnap1, Ccr10, Ezh1, Ramp2, Tmem106a, LOC666331, ENSMUSG00000065767, ENSMUSG00000085594, Nags, ENSMUSG00000087339, Gpatch8,
Hexim2, Spata32, Map3k14, ENSMUSG00000078635, Arhgap27, Kansl1, ENSMUSG00000082706, Tanc2, Limd2, ENSMUSG00000075480, Icam2, ENSMUSG00000099125, Bptf, Helz, ENSMUSG00000059706, Cep112, Axin2, Abca8b, Abca5, Cog1, Ttyh2, Dnai2, Kif19a, Nat9, Slc38a12,
Hid1, Jpt1, Tmem94, Wbp2, Evpl, Sphk1, Sphkos, Mxra7, Mfsd11, Srsf2, Gm34418, ENSMUSG00000054418, 6030468B19Rik, ENSMUSG00000085434, Cyth1, C1qtnf1, Eif4a3, Card14, Sgsh, Slc26a11, Mir1932, Rnf213, Sirt7, Mir6936, Tex19.2,
Cybc1, Rab40b, Fn3krp, Fn3k, Metrnl, Rab10, Kif3c, Efr3b, Itsn2, Gm3625, Pfn4, Fam228b, Mfsd2b, Hs1bp3, Sdc1, ENSMUSG00000096940, Ttc32, Smc6, Gen1, Rock2, Slc66a3, Atp6v1c2, 2900060N12Rik, Kidins220, ENSMUSG00000113774,
Rps7, Tmem18, Pik3cg, 4933406C10Rik, F730043M19Rik, Ahr, Gm48236, Tspan13, Bzw2, Ankmy2, Etv1, Pnpla8, Gm47096, Scfd1, Egln3, Eapp, ENSMUSG00000096349, Snx6, Mettl28, Srp54a, Brms1l, Pax9, Sec23a, Trappc6b, Gm527,
Prpf39, Fkbp3, Rps29, ENSMUSG00000099021, ENSMUSG00000105788, ENSMUSG00000106279, Lrr1, Mgat2, Rpl36al, Pole2, Gm47545, Klhdc1, ENSMUSG00000099250, ENSMUSG00000105145, ENSMUSG00000105398, Sos2, Cdkl1, ENSMUSG00000020992, Pygl, F730035M05Rik, Gm48847, Actr10, ENSMUSG00000114028, Gpr135, Six1,
Six4, ENSMUSG00000087700, Hspa2, 4930426I24Rik, Mir5135, Churc1, Gm47218, ENSMUSG00000112150, Pals1, Atp6v1d, Eif2s1, Plek2, Zfp36l1, Dcaf5, Exd2, Gm49654, Sipa1l1, Gm48242, Dcaf4, Acot2, Acot6, Pnma1, Ptgr2, Ylpm1, Prox2,
Dlst, Rps6kl1, Mlh3, Gm47863, Ift43, Gstz1, Pomt2, Ahsa1, Vipas39, ENSMUSG00000106561, Ism2, Sptlc2, Galc, Gm47439, Kcnk10, Eml5, 4930474N09Rik, Gm26839, Psmc1, Nrde2, Gpr68, Gm36756, Fbln5, Cpsf2, Ndufb1,
Rin3, Lgmn, Btbd7, Otub2, Ppp4r4, Dicer1, ENSMUSG00000088789, Atg2b, Ccdc85c, Cyp46a1, Mok, 4921507G05Rik, Rcor1, Traf3, Cdc42bpb, Tnfaip2, Gm15996, Ppp1r13b, 5033406O09Rik, Tdrd9, Kif26a, Adss1, Siva1, ENSMUSG00000103898, Cep170b,
Cdca4, Gpr132, Gm47474, Nudt14, ENSMUSG00000097476, Brf1, 9230104M06Rik, Tedc1, Zfp386, Esyt2, Gm48079, Ncapg2, D430020J02Rik, Ptprn2, ENSMUSG00000101814, Sp4, ENSMUSG00000053499, Klf6, Wdr37, Gm48374, Zmynd11, Gpr137b-ps, Lyst, Hecw1, Mplkip,
Sugct, Cdk13, Vps41, Elmo1, Zscan12, Pgbd1, ENSMUSG00000085788, Zscan26, ENSMUSG00000082396, H2bc22, H2ac22, ENSMUSG00000106281, Gm11292, H4c8, Gm11335, H2ac10, ENSMUSG00000105109, H3c8, H3c6, H2bc7, H2ac7, ENSMUSG00000105924, H2bc4, H2ac6, ENSMUSG00000104997,
H1f2, H4c1, Trim38, Slc17a4, Gmnn, Aldh5a1, ENSMUSG00000086448, Mrs2, Cdkal1, E2f3, Mboat1, Agtr1a, Uqcrfs1, Dusp22, D930007J09Rik, Serpinb1a, Serpinb9, Bphl, Tubb2a, Eci2, Ly86, Gm29458, Snrnp48, Bmp6, Gcnt2,
ENSMUSG00000114662, Nedd9, Gm26877, Adtrp, ENSMUSG00000100071, Hivep1, Edn1, Cd83, Jarid2, ENSMUSG00000113987, 5033430I15Rik, Atxn1, Cap2, ENSMUSG00000114752, Ptpdc1, Card19, Fgd3, Fbxw17, Spin1, S1pr3, Gm32834, Cks2, Syk, Sptlc1, 4833439L19Rik,
Faf2, Tspan17, Dok3, B230219D22Rik, Tifab, Hnrnpa0, Idnk, Gm48295, Ubqln1, Mir6369, Kif27, Hnrnpk, Rmi1, Gm34672, Golm1, Gm47269, Tut7, ENSMUSG00000114354, Dapk1, ENSMUSG00000076246, Zfp935, Gm47418, Ercc6l2, Cdc14b, Ctsl,
Cdk20, ENSMUSG00000113696, Gm31218, Zfp712, ENSMUSG00000114516, Zfp458, Gm17039, Gm28044, Zfp953, Zfp874a, Gm38307, Zfp874b, Zfp748, 9430065F17Rik, Zfp729b, Zfp738, Zfp273, Ndufs6, Mrpl36, Slc6a3, Cep72, Exoc3, Rhobtb3, Rfesd, Arsk,
Skic3, Arb2a, Nr2f1, ENSMUSG00000114634, Mef2c, Mir9-2, Tmem161b, A230107N01Rik, Tmem167, Xrcc4, Atg10, Zfyve16, Arsb, Gm47210, Tbca, Zbed3, Iqgap2, Hexb, Enc1, Btf3, Gm9828, Fcho2, Bdp1, Marveld2, Ccnb1,
Cd180, Srek1, Erbin, Ppwd1, Cenpk, Cwc27, Srek1ip1, Shisal2b, Kif2a, 3830408C21Rik, Gm48684, Gm31452, Pde4d, Mir1904, Gpbp1, Gm15287, Map3k1, ENSMUSG00000085204, Ankrd55, Plpp1, Hmgcs1, Zbtb35, Flnb, Thoc7, Psmd6,
Il3ra, Oxsm, Gm47794, Thrb, Nid2, Ecd, Fam149b, Pofut4, Vcl, Gm26660, Zcchc24, Slmap, Arf4, ENSMUSG00000090861, Ccdc66, Selenok, Stimate, Nt5dc2, Nisch, Capn7, Wdfy4, ENSMUSG00000115523, Glud1, Shld2, Gm17110,
Gm49024, Wapl, ENSMUSG00000115007, Ccser2, Ghitm, Dydc1, Txndc16, Gpr137c, Ero1a, Psmc6, Gnpnat1, Parp2, Rpph1, Gm49342, Pnp, Mettl17, Arhgef40, Gm49256, Mmp14, Haus4, 1700123O20Rik, Pabpn1, Ap1g2, Rnf31, Psme2,
Tm9sf1, Gm49747, Ripk3, Cbln3, Khnyn, Sdr39u1, Rnf17, Pspc1, Gm8971, Il17d, Zdhhc20, Fgf9, Cab39l, Setdb2, Nup58, Mtmr6, ENSMUSG00000101797, Spata13, Tnfrsf19, ENSMUSG00000115627, Ebpl, Trim13, ENSMUSG00000097997, ENSMUSG00000098626, Ints6,
Gm18146, Wdfy2, Mir8098, Fdft1, Neil2, Nuggc, ENSMUSG00000057913, Dpysl2, Gm5464, Rhobtb2, Egr3, Bmp1, Fhip2b, Rcbtb2, Rb1, Gm49131, Sucla2, Esd, Lrch1, Gpalpp1, Nufip1, Tsc22d1, Ccdc122, Lacc1, Dnajc15,
Dgkh, Wbp4, Bora, Mzt1, ENSMUSG00000054391, Klf12, Uchl3, Gm34643, ENSMUSG00000114980, Slain1, ENSMUSG00000093192, Ndfip2, Mir18, Mir17, Mir17hg, ENSMUSG00000085133, Stk24, Ubac2, ENSMUSG00000102112, Clybl, Oxct1, ENSMUSG00000087221, Rpl37, Rictor, Nadk2,
Rai14, 4930556M19Rik, Amacr, Zfr, Drosha, 6030458C11Rik, Gm38234, Otulinl, Marchf6, Cpq, Laptm4b, Matn2, Cox6c, Rnf19a, Ywhaz, ENSMUSG00000115249, Gm8705, Azin1, Gm49077, Lrp12, Oxr1, ENSMUSG00000097232, Angpt1, ENSMUSG00000097805, Pkhd1l1,
Ext1, Taf2, Zhx2, Ntaq1, Fbxo32, Gm15943, Zfp572, Gm36677, ENSMUSG00000097493, Zfat, ENSMUSG00000093387, Ptk2, Gm49066, Slc45a4, Ly6d, Ly6k, ENSMUSG00000101132, Gm37042, Ly6a, ENSMUSG00000099034, Rhpn1, Gm9568, Mroh6, Sack1h, Nrbp2,
Smpd5, Sharpin, Maf1, Mroh1, Kifc2, Commd5, Foxred2, Pvalb, Csf2rb, Mpst, Gga1, Sh3bp1, Gm49510, Csnk1e, Tomm22, Nptxr, Apobec3, Rpl3, ENSMUSG00000105167, Gm24204, Mief1, Atf4, Adsl, Sgsm3, 4930483J18Rik,
Slc25a17, Rbx1, Zc3h7b, Tnfrsf13c, Pheta2, n-R5s41, Serhl, Rrp7a, ENSMUSG00000075511, Ttll1, Mcat, Ttll12, Pnpla3, Mir6392, Prr5, 5031439G07Rik, Pkdrej, Gramd4, Cerk, ENSMUSG00000086424, Zbed4, Trabd, 1810021B22Rik, Ppp6r2, Sbf1,
Ncaph2, Lmf2, Chkb, ENSMUSG00000079242, Gm44502, C230037L18Rik, Shank3, ENSMUSG00000118456, Rabl2, Alg10, Mir7648, Gxylt1, ENSMUSG00000095169, Ano6, 4833422M21Rik, Amigo2, Hdac7, Pfkm, Senp1, ENSMUSG00000097150, Ccdc184, Kansl2, Wnt10b, Ddn, ENSMUSG00000097414,
Tuba1b, ENSMUSG00000116223, Fmnl3, Tmbim6, ENSMUSG00000090500, Larp4, ENSMUSG00000100084, Slc11a2, Gm5475, 1110013H19Rik, Bin2, Cela1, Itgb7, Pfdn5, Pcbp2, Map3k12, Hoxc10, Hoxc4, Gm10830, ENSMUSG00000101356, Cbx5, Zfp385a, Itga5, Zfp597, Naa60,
Gm20695, Crebbp, Adcy9, Ubald1, Mgrn1, Ciita, Prm1, Gm11172, ENSMUSG00000093897, Ercc4, Mrtfb, Mir193b, A930007A09Rik, Ntan1, ENSMUSG00000099314, Marf1, Mir484, Nde1, Cep20, Mzt2, Pkp2, Rimbp3, Snap29, Pi4ka, Thap7,
Gm49785, Med15, B3gnt5, Yeats2, Cyp2ab1, Ap2m1, Camk2n2, Ece2, Ehhadh, Map3k13, 1300002E11Rik, Tra2b, Gm15651, Dgkg, Eif4a2, St6gal1, BC106179, AU015336, Ccdc50, 4632428C04Rik, Lsg1, Fam43a, Ppp1r2, Gm46560, Pigz,
Gm49731, Slc51a, Iqcg, Rpl35a, Osbpl11, Parp14, Parp9, Dtx3l, Kpna1, ENSMUSG00000086324, Wdr5b, Iqcb1, Cox17, ENSMUSG00000095464, Adprh, ENSMUSG00000097576, Arhgap31, Gramd1c, Spice1, Ccdc80, Cd200, Ift57, Cd47, G730013B05Rik, Cblb,
Nxpe3, Pcnp, Senp7, Adgrg7, Tmem45a, Gm15839, Filip1l, Dcbld2, ENSMUSG00000086827, Nsun3, Pros1, Zfp654, Cggbp1, Gbe1, Hspa13, Usp25, Btg3, Ltn1, Cct8, B130034C11Rik, Tiam1, Gm49704, Scaf4, Mis18a, A930006K02Rik,
Gm49626, Gm49625, Dnajc28, Cryzl1, Rcan1, Runx1, Cbr1, Cbr3, Dop1b, Morc3, ENSMUSG00000116927, Vps26c, ENSMUSG00000117324, Fam3b, Mir6964, Gm21926, ENSMUSG00000116941, Gm49797, ENSMUSG00000116838, Tiam2, Arid1b, Serac1, Gtf2h5, Dynlt1b, Ezr,
Rnaset2b, Gm49721, 6530411M01Rik, Slc22a3, Mrpl18, Tcp1, ENSMUSG00000085705, Tcte2, Afdn, Gm49936, Dll1, Fam120b, Prdm9, Mir99b, Mir125a, Spaca6, ENSMUSG00000092799, Mirlet7e, Zfp948, Zfp994, Zfp946, Zfp945, 6330415G19Rik, Zfp13, Bicdl2,
Tnfrsf12a, Gm53023, Elob, Prss41, Amdhd2, Tedc2, Mlst8, Traf7, Snord60, Rab26os, Pkd1, Nherf2, Syngr3, Igfals, Chtf18, Rpusd1, Decr2, Nme4, ENSMUSG00000049124, Mrpl28, Pdia2, Rgs11, Phf1, Srsf3, Gm16196,
Gm36199, Rnf8, ENSMUSG00000098374, ENSMUSG00000117376, Gm50017, Glo1, Ubash3a, Rsph1, Slc37a1, ENSMUSG00000118295, Pknox1, ENSMUSG00000093323, Gm50455, Cryaa, ENSMUSG00000088406, ENSMUSG00000097305, Akap8, Rasal3, Pglyrp2, Cyp4f17, Zfp871, ENSMUSG00000091968, Zfp101, Zfp414, 2310061I04Rik,
Gm16279, Mrps18b, Ppp1r10, Abcf1, Gnl1, Prr3, H2-T24, Crisp2, 9130008F23Rik, Cd2ap, Enpp4, Runx2, ENSMUSG00000073394, Cdc5l, B230354K17Rik, Nfkbie, Mrpl14, Tmem63b, 1600014C23Rik, Mad2l1bp, Mrpl2, Klc4, Ppp2r5d, Tspo2, Unc5cl
